PD144922
Homo sapiens, Probes & Drugs

Targets (5):
- ASH2L (ASH2 like, histone lysine methyltransferase complex subunit): biochemical pActivity 6.24
- KMT2A (lysine methyltransferase 2A): biochemical pActivity 6.24
- WDR5 (WD repeat domain 5): biochemical pActivity 8.54; cellular pActivity 8.54
- RBBP5 (RB binding protein 5, histone lysine methyltransferase complex subunit): biochemical pActivity 6.24
- DPY30 (dpy-30 histone methyltransferase complex regulatory subunit): biochemical pActivity 6.24
